S33 mutants of beta-catenin aren't phosphorylated
Homo sapiens, miEAA, miRPathDB Reactome mature

microRNAs (13):
- hsa-miR-34c-3p
- hsa-miR-5010-3p
- hsa-miR-6505-5p
- hsa-miR-1297
- hsa-miR-4465
- hsa-miR-3977
- hsa-miR-346
- hsa-miR-3138
- hsa-miR-135b-5p
- hsa-miR-8068
- hsa-miR-6510-5p
- hsa-miR-4272
- hsa-miR-410-3p
